# cellular homeostasis

Organism: Bos taurus
Source: Gene Ontology annotations
Aspect: biological process
Further genes annotated only to more specific terms: 400
Evidence codes: IEA electronic annotation; ISS sequence or structural similarity

Any process involved in the maintenance of an internal steady state at the level of the cell.

Genes annotated directly (3):
- AQP1 (aquaporin 1): involved in, ISS
- RHOT1 (ras homolog family member T1): involved in, ISS
- RHOT2 (ras homolog family member T2): involved in, ISS

Genes annotated directly: involved in, IEA (4):
A0AAF6YHR7, IL2RG, IL7R, TRIM32

Identifier: GO:0019725
Parent terms: is a homeostatic process
Child terms with annotated genes: cell volume homeostasis (16); ubiquitin recycling (6); cell redox homeostasis (39); muscle cell cellular homeostasis (4); intracellular chemical homeostasis (342); neuron cellular homeostasis (24)
